Set: RFWD2
Species: Homo sapiens
Database: Harmonizome dataset Pathway Commons Protein-Protein Interactions
Description: ring finger and WD repeat domain 2, E3 ubiquitin protein ligase.  (NCBI Entrez Gene Database, 64326)
Link: http://www.ncbi.nlm.nih.gov/gene/64326
Set type: interacting protein
Association: protein-protein associations from low-throughput or high-throughput protein-protein interaction data
Measurement: association by data aggregation

Genes (82):
- ATM (ATM serine/threonine kinase)
- BTBD2 (BTB domain containing 2)
- CCT2 (chaperonin containing TCP1 subunit 2)
- CCT3 (chaperonin containing TCP1 subunit 3)
- CCT4 (chaperonin containing TCP1 subunit 4)
- CCT5 (chaperonin containing TCP1 subunit 5)
- CCT6A (chaperonin containing TCP1 subunit 6A)
- CCT7 (chaperonin containing TCP1 subunit 7)
- CCT8 (chaperonin containing TCP1 subunit 8)
- COPS2 (COP9 signalosome subunit 2)
- COPS3 (COP9 signalosome subunit 3)
- COPS4 (COP9 signalosome subunit 4)
- COPS5 (COP9 signalosome subunit 5)
- COPS6 (COP9 signalosome subunit 6)
- COPS7A (COP9 signalosome subunit 7A)
- COPS7B (COP9 signalosome subunit 7B)
- COPS8 (COP9 signalosome subunit 8)
- CRTC2 (CREB regulated transcription coactivator 2)
- CUL1 (cullin 1)
- CUL2 (cullin 2)
- CUL3 (cullin 3)
- CUL4A (cullin 4A)
- CUL4B (cullin 4B)
- DCAF1 (DDB1 and CUL4 associated factor 1)
- DCAF11 (DDB1 and CUL4 associated factor 11)
- DDA1 (DET1 and DDB1 associated 1)
- DDB1 (damage specific DNA binding protein 1)
- DDB2 (damage specific DNA binding protein 2)
- DET1 (DET1 partner of COP1 E3 ubiquitin ligase)
- DTL (denticleless E3 ubiquitin protein ligase adapter)
- EED (embryonic ectoderm development)
- ELAVL1 (ELAV like RNA binding protein 1)
- ELOB (elongin B)
- ERCC8 (ERCC excision repair 8, CSA ubiquitin ligase complex subunit)
- ETS1 (ETS proto-oncogene 1, transcription factor)
- ETS2 (ETS proto-oncogene 2, transcription factor)
- ETV1 (ETS variant transcription factor 1)
- ETV4 (ETS variant transcription factor 4)
- ETV5 (ETS variant transcription factor 5)
- FOXO1 (forkhead box O1)
- GRWD1 (glutamate rich WD repeat containing 1)
- HSPA2 (heat shock protein family A (Hsp70) member 2)
- HSPA6 (heat shock protein family A (Hsp70) member 6)
- HSPA8 (heat shock protein family A (Hsp70) member 8)
- JUN (Jun proto-oncogene, AP-1 transcription factor subunit)
- JUNB (JunB proto-oncogene, AP-1 transcription factor subunit)
- JUND (JunD proto-oncogene, AP-1 transcription factor subunit)
- KLHL42 (kelch like family member 42)
- LRR1 (leucine rich repeat protein 1)
- MDM2 (MDM2 proto-oncogene)
- MDM4 (MDM4 regulator of p53)
- MVP (major vault protein)
- NRF1 (nuclear respiratory factor 1)
- PARP4 (poly(ADP-ribose) polymerase family member 4)
- POC1B (POC1 centriolar protein B)
- PTPN1 (protein tyrosine phosphatase non-receptor type 1)
- PTPN11 (protein tyrosine phosphatase non-receptor type 11)
- RB1CC1 (RB1 inducible coiled-coil 1)
- RBBP5 (RB binding protein 5, histone lysine methyltransferase complex subunit)
- RBX1 (ring-box 1)
- RCHY1 (ring finger and CHY zinc finger domain containing 1)
- REG1A (regenerating family member 1 alpha)
- SFN (stratifin)
- SIPA1 (signal-induced proliferation-associated 1)
- SKIC8 (SKI8 subunit of superkiller complex)
- SKP1 (S-phase kinase associated protein 1)
- SNRNP40 (small nuclear ribonucleoprotein U5 subunit 40)
- TCP1 (t-complex 1)
- TLE2 (TLE family member 2, transcriptional corepressor)
- TP53 (tumor protein p53)
- TRIB1 (tribbles pseudokinase 1)
- TRIB3 (tribbles pseudokinase 3)
- UBC (ubiquitin C)
- UBE2D1 (ubiquitin conjugating enzyme E2 D1)
- UBE2D2 (ubiquitin conjugating enzyme E2 D2)
- WDR26 (WD repeat domain 26)
- WDR5 (WD repeat domain 5)
- WDR5B (WD repeat domain 5B)
- WDR76 (WD repeat domain 76)
- WDR82 (WD repeat domain 82)
- YWHAB (tyrosine 3-monooxygenase/tryptophan 5-monooxygenase activation protein beta)
- YWHAZ (tyrosine 3-monooxygenase/tryptophan 5-monooxygenase activation protein zeta)
